Gene set: Fetal Development-L2-Placenta-Myeloid Cells
Species: Homo sapiens
Database: Enrichr library Azimuth 2023
Set type: marker genes of a cell type
Resource: https://azimuth.hubmapconsortium.org/

Genes (9):
- C1QC (complement C1q C chain)
- DNASE2 (deoxyribonuclease 2, lysosomal)
- F13A1 (coagulation factor XIII A chain)
- GABRA3 (gamma-aminobutyric acid type A receptor subunit alpha3)
- GPNMB (glycoprotein nmb)
- HLA-DPA1 (major histocompatibility complex, class II, DP alpha 1)
- HLA-DRA (major histocompatibility complex, class II, DR alpha)
- TFCP2L1 (transcription factor CP2 like 1)
- TFEC (transcription factor EC)
